Compounds and their targets, Probes & Drugs
Organism: Homo sapiens

PD007550: PLA2G2A (biochemical pActivity 4.6)
CACOSPONGIONOLIDE B: PLA2G2A (biochemical pActivity 4.72)
CACOSPONGIONOLIDE: PLA2G2A (biochemical pActivity 4.78)
PD007366: PLA2G2A (biochemical pActivity 4.87); PLA2G1B (biochemical pActivity 4.87)
CACOSPONGIONOLIDE E: PLA2G2A (biochemical pActivity 4.93)
PD179977: PLA2G2A (biochemical pActivity 5.14); LTA4H (biochemical pActivity 7.05)
DIDODECANOYLPHLOROGLUCINOL: PLA2G2A (biochemical pActivity 5.8); PLA2G5 (biochemical pActivity 5.8); FFAR1 (cellular pActivity 7.14)
LY311727: PLA2G2A (biochemical pActivity 6.33); PLA2G1B (biochemical pActivity 5.1)
YM-26734: PLA2G2A (biochemical pActivity 6.55); PLA2G5 (biochemical pActivity 6.96); PLA2G10 (biochemical pActivity 6.7)
MDK8582: PLA2G2A (biochemical pActivity 6.91)
PD070537: PLA2G2A (biochemical pActivity 7.22)
[6,4''']biflavone: PLA2G2A (cellular pActivity 4.19); PLA2G4A (cellular pActivity 4.92)
OCHNAFLAVONE: PLA2G2A (cellular pActivity 5.46)
[4',4''']-biflavone: PLA2G2A (cellular pActivity 5.52); PLA2G4A (cellular pActivity 5.22)
Tetramethylene glycol: PLA2G2A (inhibitor)
KH064: PLA2G2A (inhibitor; biochemical pActivity 7.5)
VARESPLADIB METHYL: PLA2G2A (inhibitor; drug target)
PD059605: PLA2G2C (biochemical pActivity 6.0)
ICX5600091: PLA2G4A (biochemical pActivity 4.89)
ICX5608832: PLA2G4A (biochemical pActivity 5.1)
PD181652: PLA2G4A (biochemical pActivity 5.36)
ICX5600092: PLA2G4A (biochemical pActivity 5.43)
ICX5609240: PLA2G4A (biochemical pActivity 5.47)
CDIBA: PLA2G4A (biochemical pActivity 5.52); METTL14 (biochemical pActivity 4.76); METTL3 (biochemical pActivity 4.76)
ICX5608835: PLA2G4A (biochemical pActivity 5.85)
ICX5608836: PLA2G4A (biochemical pActivity 6.3)
Pyrrophenone: PLA2G4A (biochemical pActivity 6.96)
PD040215: PLA2G4A (biochemical pActivity 7.34)
PD119224: PLA2G4A (biochemical pActivity 7.4); PLA2G4B (biochemical pActivity 7.75)
EFIPLADIB: PLA2G4A (biochemical pActivity 7.4; cellular pActivity 9.27)
CAY10650: PLA2G4A (biochemical pActivity 7.92)
WAY-196025: PLA2G4A (biochemical pActivity 8.0)
RSC-3388: PLA2G4A (biochemical pActivity 8.12)
[3,4''']biflavone: PLA2G4A (cellular pActivity 5.08); PLA2G2A (cellular pActivity 4.63)
ASB14780: PLA2G4A (cellular pActivity 7.7)
Methoxy arachidonyl fluorophosphonate: PLA2G4A (inhibitor)
ECOPLADIB: PLA2G4A (inhibitor; biochemical pActivity 6.82)
CAY10502: PLA2G4A (inhibitor; biochemical pActivity 8.37)
GIRIPLADIB: PLA2G4A (inhibitor; drug target)
Methyl γ-Linolenyl Fluorophosphonate: PLA2G4D (inhibitor; covalent); FASN (inhibitor; covalent)
